# PARAOXON

Organism: Homo sapiens
Source: DSigDB
Evidence: text mining of abstracts

Genes named with it (10):
- REG3A (regenerating family member 3 alpha): PMID 22503708, 21600909, 24071788, 24413757, 20097189
- CROT (carnitine O-octanoyltransferase): PMID 21763150, 20221870, 21237238, 22943979, 22209767
- ACHE (acetylcholinesterase (Yt blood group)): PMID 19899797, 23017678, 23046524, 23631528, 20385234, 20593080
- PHETA1 (PH domain containing endocytic trafficking adaptor 1): PMID 21509954, 21509954, 20965269, 20438738, 20143156, 22943979
- HSD11B1 (hydroxysteroid 11-beta dehydrogenase 1): PMID 23054002, 20429781, 22577559, 23547806, 20453498, 21737961
- KAT5 (lysine acetyltransferase 5): PMID 23276897, 21382471, 22555050, 21854764, 24440837, 24563030
- PALLD (palladin, cytoskeletal associated protein): PMID 22866328, 20960711, 22425222, 22226365, 21397236, 22286807
- ISCU (iron-sulfur cluster assembly enzyme): PMID 22943979, 22100607, 22100607, 22100607, 21049984, 21049984
- AATF (apoptosis antagonizing transcription factor): PMID 20498006, 20498006, 21896761, 20206154, 21889639, 20227398
- PON2 (paraoxonase 2): PMID 20222104, 23174457, 19685420, 21828920, 22944022, 20650962
